# bronchial epithelial cell

Organism: Homo sapiens
Source: Harmonizome dataset TISSUES Text-mining Tissue Protein Expression Evidence Scores
Set type: tissue
Association: protein-tissue associations from automated text-mining of biomedical literature
Measurement: association by text-mining

A normal cell of the bronchial epithelium. (BRENDA Tissue and Enzyme Source Ontology, BTO_0002922)

Genes (732):
HBE1, CXCL8, CFTR, MUC5B, ICAM1, TSLP, CSF2, TLR3, IL1B, EGFR, CXCL10, TNF, ELANE, JUN, TGFB1, FN1, TMPRSS11D, CDH1, IL13, RIGI, TP53, IL6, CEBPG, IL17F, CCL5,
DNAI2, STAT6, CCL20, BRS3, AKT1, CCDC38, DNAH7, TLR2, MMP9, CYP1A1, NFKBIA, TLR4, CYP1B1, AREG, HRAS, DUOX1, CTNNAL1, CCL13, PPP2R5B, CASP3, HMOX1, SPACA9, MAPK8, IRF3, CCL2,
CCND1, MYLKP1, SCGB3A1, CXCL1, PTGS2, CLCA1, MAPK14, TMPRSS11A, CYP2F1, CCL11, TLR5, CHRNA4, C6orf89, SLC22A15, GRP, SPRR1B, SLF2, IL31, AHR, RARB, IL4, C5AR1, GCLM, CCL17, HBEGF,
HNRNPA2B1, VPS25, SCGB3A2, PELI1, ORMDL2, DEFB4A, SOD2, PRSS8, RNASE3, ADAM17, CAT, F2RL1, MARCKS, TXN, NFE2L2, PTAFR, SPMIP6, PARP1, CYP2A13, STAT3, CCL26, FOXJ1, DECR1, NR3C1, SCGB1A1,
RPS6KA5, VCAM1, SEZ6L, LPAR2, NRAS, CHEK1, EPB41L4B, TGFB2, STAT1, ABLIM3, PPIG, LRRN4, KRAS, ATF7IP2, CAMP, ORMDL1, TJP1, SERPINI2, GAREM1, FHIT, GCLC, EEF1D, SULF2, IVNS1ABP, PRDX5,
ZBTB1, OCLN, SPRR2B, IKBKB, MYD88, IL1A, IL17A, PSORS1C2, PDE4A, CRLF2, TNC, DDIT3, CCL24, HYKK, IFNL1, LYNX1, GADD45A, ELP5, DNMT3B, CXCL2, CXCL5, GAPDH, USP10, ERCC5, GSTP1,
UBA7, MUC1, IL17RC, MYO9A, MAP1LC3B, RIOX2, PHF13, VIP, CREB1, CYP2S1, PRKDC, SLPI, HDAC2, CDK4, TRAF6, MMP2, IFNB1, EDN1, ADAMTS19, IL16, CLCA4, CCN2, MMP1, CCR3, IQGAP1,
CACNG7, SLC35D2, PFKFB1, MVP, SLC26A4, CTNND1, ST14, CDKN1A, H2AX, VEGFA, GGT5, HYAL2, LPAR4, CCL3, MAPK3, MGST1, IL17C, IRF1, TRPV4, ZHX2, ABCC1, DUOX2, MIR190A, CAV1, IRF7,
HSH2D, CXCR2, EREG, PCNA, CCL22, ATM, G0S2, FOSL1, SP1, ARSB, GRPR, INPP4A, CADPS, GSTM3, SMAD2, MPO, NPRL2, XRCC1, CALM3, MIR15B, DOCK6, CALM2, UPK3B, CALM1, SLURP1,
ANXA5, CDKN2A, MX1, SERTAD3, ADRB2, MTOR, DLGAP4, APOL2, PLG, ALDH3A1, MAP2K4, SEMA4A, IKBKE, TLR6, MIR10A, CRYZ, IL32, MUC4, TRPV1, SMAD7, BAX, RARS1, YEATS4, TNFAIP2, CLK3,
NOD1, VIPR1, UPF1, EPX, MET, SFMBT2, NRF1, KNG1, DNMT1, WWTR1, LAYN, ALB, CD4, MIR93, CARD17P, SMC3, IFNAR1, NQO1, PLA2G10, IFRD1, DEFB103A, NFAT5, CD44, PPARG, DIXDC1,
ZMYND10, SMPD3, CLDN7, CASP9, ITGB4, PPP1R3B, ZEB1, S100A8, TUBB1, GSTM1, KHSRP, FPR2, GPX1, SPAG16, TIMP1, NOS1, ISG15, MFSD2A, GPX3, NKX2-8, TGFBR1, SMPD1, SLC10A6, SRC, EIF2AK3,
CXCR1, CDC25A, ARL6IP5, PLD2, KIF7, HTR4, DAP3, PLA2G2D, CLCA2, PKN2, TPX2, MID1, ROMO1, USP28, ACTB, SCARB2, SCARB1, PTGDR2, DEFB103B, FOS, PLAU, CARD10, KIF15, YY1, IL13RA2,
EPHX1, SULT1A4, MYO5C, SLC11A2, RPLP1, OAS1, ACTG1, KAT5, DDX39A, AKR1C1, AQP5, FOXA2, ATP5MC1, TSPO, WNT5B, IL17RE, NUBPL, NECTIN4, HSPA4, NFKBIB, ANK2, NOD2, SELE, PARD6B, KRT14,
EHF, BHLHE23, MPZL2, SULF1, CALCA, KCNK1, KIF14, CYP1A2, TMPRSS2, GBA2, FGF7, BCL2L1, FABP5, MCRS1, P2RX7, TFF2, RAP1GDS1, RASSF1, CTCFL, SERPINB4, SMOX, PAICS, MUC19, CTSS, HDAC9,
MICA, GPR84, BRAP, HS6ST2, MSH2, PTEN, GATA5, IFNLR1, ZNF44, SPINT1, SLC5A5, PANX1, KRT13, ERBB2, PLA2G2A, TIMP2, PI3, GPX4, KRT19, CPM, GSR, S100A6, SEBOX, HNF4A, IGF1,
DUS2, GSTA3, COMMD1, FUBP1, TNFAIP3, RARRES1, GSTA4, GSTA2, CCL4, IL26, INS, GSTA1, TLN2, RETNLB, TF, MYC, TPT1, MAP2K3, MIR98, TERT, CD36, NKX2-1, MIR197, MUC2, MIR21,
DNAJC5, SIRT6, SPRR2A, HDAC3, CYP2A6, PTGDS, HS6ST1, MUC7, SULT1A1, SEMA4B, KIFC1, CYP2B6, CEACAM5, MUCL1, ANXA2, GPX5, ACR, ERBB3, ISG20, GRB2, ANK3, RUVBL1, GSK3B, STEAP3, AGK,
ELF3, TRIM22, STN1, GRHL2, IL4R, JAK2, SERPINE1, DDR1, KCNK5, CXCL11, CACNA2D2, KREMEN1, MMP14, CST2, LAPTM4B, SPTBN4, HNRNPH1, MUC21, KIF2A, AKR1C2, CD86, ITGA5, DOCK11, PIGR, AXL,
PDCD1LG2, FBXO5, ORMDL3, MGMT, ZFYVE9, NUCLEOLIN, ARPC3, PALM3, KRTAP1-3, KRTAP1-1, S100A2, MPHOSPH9, NGLY1, CAP1, SIGIRR, PCSK4, HS3ST2, PRDM5, ALOX5, TOB1, FUCA2, PSMB6, MUC12, NOS2, TRIM33,
RAB3IL1, IL18R1, DYRK2, CLDN1, AHSA1, F2RL3, PEBP4, GPX7, PLA2G4A, TUBA1B, DSG2, IL22, SAMHD1, SLC26A9, PRDX6, IVL, RIPK1, NINJ1, LYPLA1, XCL1, BRD2, SUMF2, MIR26B, ELF4, CCL7,
NR1I2, CD93, SH2B1, UQCRFS1, NMBR, HACL2, FUCA1, DKK4, E2F4, HPS1, MCM4, SLC39A8, MYO5A, LGALS7, CYP2C18, KEAP1, ZNF224, KHDC4, ECE1, ACE2, SLC4A2, COX5A, ABCB1, BOC, LSM3,
SMAD4, SAMD14, FEN1, LAMP1, RNASEH2A, PDSS1, TNFRSF1A, POR, NHERF1, KCNN4, PSMD4, DNAJC7, CXCL9, CLDN3, CXCR3, TBL1XR1, GABBR2, MDM2, ARHGEF18, BRD4, NAPSA, DSP, RPS23, CHRNA9, OSMR,
TNFSF13B, RYK, RPLP2, GJA1, CLIC2, CHI3L1, ACAP1, MAVS, DYNLRB1, HYAL1, CR2, PRDM2, ARID1A, CDC25C, IGH, GPX2, SAA2, ATF3, SARNP, CCND3, ITGB1, TNFSF4, KRT1, FLOT1, PRDM16,
MUC16, CHRM2, FSCN3, SCNN1A, PRDX1, FOXM1, C1QBP, PDE4B, COPS5, FSCN2, ING2, RELA, VEGFB, CCL1, ELP2, PTGFR, ADD1, MYBL2, MAPKAPK2, EDN2, SFTPB, TFAP2A, FLCN, BTG2, IFITM1,
S100A9, IL12RB2, TCF12, S100A12, GABRE, TNFSF13, CCNB1, P2RX4, F7, KRT8, DDX19B, E2F1, KRT4, ELAVL1, ING3, AP1M2, HNRNPK, GALNT3, ACVR1B, PCSK6, FRZB, DRAM1, NR3C2, DEFB1, MRE11,
AP2M1, FGR, SOCS1, REL, PDCD4, NMB, MUC6, SPAM1, SMAD3, GADD45B, ENTPD2, NRCAM, IRAK1, ASAP1, MYOF, HGS, CCR8, COL17A1, NOTCH2, MARK2, PDE7A, SMCP, PTPA, TJP2, MYL6,
ANXA4, IGFBP6, IL23A, SPRY1, CLDN11, KLKB1, KLK1, CTSB, MIR191, FLT1, MCRIP2, HAS1, APAF1, HSP90AA1, SEMA3A, PPP2CA, FSCN1, ADIPOR2, SFRP1, CD5, HMGB1, VCP, PLA2G1B, IRAK2, LUM,
TACR3, ERCC2, SCRT1, NRP1, MT1X, PSG5, CAV3, EIF6, CEACAM6, EDNRA, TRPA1, TNFSF12, ADIPOR1, ATP2C1, XRCC2, SAA1, CYP2C8, DNAH8, PRSS3, ATG7, PTPRG, ITPR3, HHIP, DSG3, CAMK2B,
ERCC1, PAK4, OSM, NME1-NME2, ACO2, GRN, CEACAM1
